transmembrane receptor protein kinase activity
Gallus gallus, Gene Ontology annotations

Combining with a signal and transmitting the signal from one side of the membrane to the other to initiate a change in cell activity by catalysis of the reaction: a protein + ATP = a phosphoprotein + ADP.

Identifier: GO:0019199
Parent terms: is a protein kinase activity; is a transmembrane signaling receptor activity
Child terms with annotated genes: transmembrane receptor protein serine/threonine kinase activity (15); transmembrane receptor protein tyrosine kinase activity (56)
Aspect: molecular function
Evidence codes: IEA electronic annotation

Genes annotated directly (1):
- TEK (TEK receptor tyrosine kinase): enables, IEA

Further genes annotated to more specific terms (70):
EPHA4, MERTK, BMPR2, FLT3, NRP1, ACVR2A, EPHA8, MUSK, INSR, STYK1, MST1R, ACVR2B, KDR, SOSTDC1, INSRR, AXL, PDGFRA, CSF1R, PDGFRB, NRP2, ERBB2, ERBB3, DDR1, EGFR, ACVR1B,
ATVR1, FLT1, FGFRL1, EPHA10, EPHA6, EPHA5, EFEMP1, TGFBR2L, ALK, DDR2, ROR2, BMPR1A, BMPR1B, A0A8V0ZRX3, FGFR4, ACVRL1, FGFR2, EPHB6, NTRK2, FGFR1, LOC101751669, EPHA7, EPHB3, NTRK1, EPHB1,
TGFBR1, TIE1, TGFBR2, EPHA1, VEGFRKDRL, RET, ACVR1C, EPHA2, DDR2L, FGFR3, ERBB4, NTRK3, EPHA3, IGF1R, FLT4, ROS1, LTK, KIT, MET, EPHB2
